Cell type: Dorsomedial, Brain
Species: Danio rerio
Database: singleCellBase
Papers: Comprehensive Identifification and Spatial Mapping of Habenular Neuronal Types Using Single-Cell RNA_x0002_Seq
Tissue: Brain

Markers, PMID 29576475 (2):
- gpr151 (G protein-coupled receptor 151)
- pou4f1 (POU class 4 homeobox 1)
